# immunodeficiency 128

Organism: Mus musculus
Source: Alliance of Genome Resources disease annotations
Evidence codes: IEA electronic annotation

A T cell, B cell, and NK cell deficiency that is characterized by the onset of recurrent bacterial and viral infections in the first year of life and that has material basis in homozygous mutation in the COPG1 gene on chromosome 3q21.

Associated genes (1):
- Copg1 (coatomer protein complex, subunit gamma 1): implicated via orthology, IEA based on COPG1 (Hsa)

Identifier: DOID:0061093
Synonyms: IMD128
Parent terms: is a autosomal recessive disease; is a T cell, B cell, and NK cell deficiency
